KY
Homo sapiens, miEAA, miRTarBase mature

microRNAs (22):
- hsa-miR-1289
- hsa-miR-146b-3p
- hsa-miR-151a-3p
- hsa-miR-183-5p
- hsa-miR-18a-3p
- hsa-miR-3173-5p
- hsa-miR-3198
- hsa-miR-4267
- hsa-miR-4294
- hsa-miR-4309
- hsa-miR-4463
- hsa-miR-4499
- hsa-miR-4539
- hsa-miR-4663
- hsa-miR-4724-5p
- hsa-miR-610
- hsa-miR-6514-5p
- hsa-miR-6799-3p
- hsa-miR-7158-3p
- hsa-miR-7702
- hsa-miR-7976
- hsa-miR-874-3p
